Compound: cholecalciferol
Species: Homo sapiens
Database: DSigDB
Evidence: PubChem bioassay activity

Targets (12):
- PPARD (peroxisome proliferator activated receptor delta)
- NR2F1 (nuclear receptor subfamily 2 group F member 1)
- CYP3A4 (cytochrome P450 family 3 subfamily A member 4): Potency 31.6228 uM
- VDR (vitamin D receptor)
- RARA (retinoic acid receptor alpha)
- TDP1 (tyrosyl-DNA phosphodiesterase 1): Potency 23.715 uM; Potency 26.6086 uM
- RXRG (retinoid X receptor gamma)
- NR4A2 (nuclear receptor subfamily 4 group A member 2)
- NR5A1 (nuclear receptor subfamily 5 group A member 1)
- RXRA (retinoid X receptor alpha)
- NR1H2 (nuclear receptor subfamily 1 group H member 2)
- NR5A2 (nuclear receptor subfamily 5 group A member 2)
